HSPE1-MOB4
Homo sapiens, miEAA, NPInter mature

microRNAs (8):
- hsa-miR-520f-3p
- hsa-miR-92b-3p
- hsa-miR-367-3p
- hsa-miR-32-3p
- hsa-miR-92a-1-5p
- hsa-miR-363-3p
- hsa-miR-25-3p
- hsa-miR-137-3p
